Curated Gene Ontology annotations of one organism
Evidence codes: EXP inferred from experiment; ISS sequence or structural similarity

membrane (cellular component, GO:0016020)
- RHO (Rhodopsin): located in, ISS
- ATP1A1 (Sodium/potassium-transporting ATPase subunit alpha-1): located in, ISS

nucleus (cellular component, GO:0005634)
- np (Nucleoplasmin): located in, EXP PMID:16646973

photoreceptor disc membrane (cellular component, GO:0097381)
- RHO: located in, ISS

plasma membrane (cellular component, GO:0005886)
- RHO: located in, ISS
- ATP1A1: located in, ISS

G protein-coupled opsin signaling pathway (biological process, GO:0016056)
- RHO: involved in, ISS

absorption of visible light (biological process, GO:0016038)
- RHO: involved in, ISS

transducin-mediated opsin signaling pathway (biological process, GO:0141190)
- RHO: involved in, ISS

11-cis retinal binding (molecular function, GO:0005502)
- RHO: enables, ISS

G protein-coupled photoreceptor activity (molecular function, GO:0008020)
- RHO: enables, ISS

Organism: Rhinella marina
